# Perrault syndrome

Organism: Homo sapiens
Source: Enrichr library Jensen DISEASES
Set type: genes associated with a disease
Resource: http://diseases.jensenlab.org/

Genes (10):
CLPP, PDGFRL, PSMC3IP, HARS2, HARS1, LARS2, HSD17B4, SPINT2, CLDN14, SGO2
